Set: regulation of timing of cell differentiation
Species: Homo sapiens
Database: Harmonizome dataset GO Biological Process Annotations 2015
Description: The process controlling the activation and/or rate at which relatively unspecialized cells acquire specialized features. Any process that modulates the rate, frequency or extent of the XXX at a consistent predetermined time point during its development. (Gene Ontology, GO_0048505)
Link: http://amigo.geneontology.org/amigo/term/GO:0048505
Set type: biological process

Genes (11):
- ASCL1 (achaete-scute family bHLH transcription factor 1)
- FGF9 (fibroblast growth factor 9)
- GDPD5 (glycerophosphodiester phosphodiesterase domain containing 5)
- HES1 (hes family bHLH transcription factor 1)
- HES3 (hes family bHLH transcription factor 3)
- NODAL (nodal growth differentiation factor)
- NR2E1 (nuclear receptor subfamily 2 group E member 1)
- PAX6 (paired box 6)
- RBPJ (recombination signal binding protein for immunoglobulin kappa J region)
- SERPINE2 (serpin family E member 2)
- SOX5 (SRY-box transcription factor 5)
